Compound: 3-methylcholanthrene
Species: Homo sapiens
Database: DSigDB
Evidence: text mining of abstracts

Genes named with it (15):
- AHR (aryl hydrocarbon receptor): PMID 20595379, 20651249, 21053929, 24938130, 24938130, 20348232
- AURKB (aurora kinase B): PMID 22673034, 21250977, 21250977, 22139074, 23273579
- CYGB (cytoglobin): PMID 20946947, 22940225, 24362577, 23700472, 20171196, 20226384
- CYP2B6 (cytochrome P450 family 2 subfamily B member 6): PMID 20171196, 20226384, 23858795, 24969701, 22809809, 24727239
- CYP2C8 (cytochrome P450 family 2 subfamily C member 8): PMID 20595379, 20350595, 22940225, 22940225, 20881032, 20881032
- GYPE (glycophorin E (MNS blood group)): PMID 19831498, 22673034, 21666223, 20655938, 20655938, 20655938
- HLP (hyperkeratosis lenticularis perstans): PMID 24362577, 20171196, 20007293, 22809809, 22673034, 22705772
- HSD17B6 (hydroxysteroid 17-beta dehydrogenase 6): PMID 20881032, 22978700, 21940903, 23846873, 23169610
- KRT6B (keratin 6B): PMID 20946947, 20739065, 20421340, 20821494, 20655938
- MAPK3 (mitogen-activated protein kinase 3): PMID 22348481, 20385015, 21437905, 21437905, 23169610
- MASP1 (MBL associated serine protease 1): PMID 22301270, 21664996, 21664996, 21258343, 23861840, 23861840
- MIA3 (MIA SH3 domain ER export factor 3): PMID 20348232, 23477502, 24136190, 23846855, 20570689, 21666223
- PPIG (peptidylprolyl isomerase G): PMID 22809809, 24663500, 19951702, 20456834, 21437905
- SLC25A20 (solute carrier family 25 member 20): PMID 23268359, 20639433, 21111054, 23423727, 21495793
- SLC52A2 (solute carrier family 52 member 2): PMID 20007293, 24663500, 23268359, 20639433, 21111054, 23423727
